Organism: Homo sapiens
Source: RegNetwork

Targets (236):
ESRRG, TOX, MRRF, HNF1B, FLRT1, SKIDA1, RNF43, MIR17HG, MIR18A, ELAVL4, DBX1, CLRN1-AS1, CYB5D1, YAP1, MYC, TCL1A, TMPRSS7, MIR759, NR2F1-AS1, SGK1, TSPYL3, LINC00488, LMO3, TFAP2A-AS1, NRSN1,
FBXW9, FGF7, PCDH9, LOC339862, DSN1, TMTC3, KMT2C, CXorf38, CYP26B1, ARHGAP27, SLC6A15, POU3F4, DMGDH, SSBP3, NLK, ADPGK, ZPLD1, ZEB2, MIR4318, OR5M1, MRI1, AGO4, CABS1, MIR17, GABRG1,
AIDA, C2orf69, RGS7BP, COL4A5, MYO1G, KDM4D, STAC3, CPS1-IT1, ELAVL2, MIR128-2, MYT1, SP9, SOX3, LPIN2, KLF14, MAOB, HYPK, GABRA3, MIR3914-2, NKX2-5, MPDZ, FOXN3-AS1, PRDM12, AK8, MIR4733,
PPP2R2C, CREB3L2, SCHIP1, SAP30BP, TSC22D1-AS1, ZFHX3, NFIA, RIMS2, RDX, MIR4320, NRG1, DUSP10, CAPN2, LINC00290, CHN1, IRX3, MIR21, MIR4657, CIRBP-AS1, CHMP4C, MIR9-3HG, ENOPH1, CALHM4, RIMS1, RNF111,
ADD3, PTPRA, DMD, FGF6, NMNAT2, CADM2, MIR4297, RUNX1T1, LRIG3, ELP1, TMEM35B, MDGA1, CELF1, CHCHD7, LIX1L, MYO9A, NEO1, MIR1301, MIR19A, SNORA53, PIGA, RAET1E-AS1, NAA30, IL21, PITX2,
FEZF2, PPFIBP2, LINC02035, ITPK1-AS1, PLCL2, LOC145845, RPA3, MIR4655, NDUFAF7, WNT2, TMEM88, PALMD, ZDHHC2, SAXO6, TXLNG, FZD4, SLC45A2, NEBL, SGO2, FOXN3, QTMAN, MIR20A, ALOX12B, CAMK1G, PARVG,
SNORA70F, SPRY4, EDA, GATAD2B, HOXA7, TNRC18, LYZL2, HTR2A, PALS2, MROCKI, MBTPS2, FGF13, OR13C9, MSGN1, DNAAF6, GPC3, WBP11P1, LUC7L, LYZL1, CNTRL, RMND1, OTP, LHX6, GALNTL6, PIGV,
SYNCRIP, EDEM3, GAD2, FBXO10, ANKRD54, OR5M10, LINC01592, DIAPH3-AS2, TBX5, TMEFF2, CHEK2, SKP1P2, C8orf76, VRK2, AGRP, BACE1-AS, JAML, MIER1, MLLT10, YY2, KLHDC8A, PTGR3, PCNX1, ATP6V0D1, NKX2-2,
BBS10, MIR9-2, VAMP3, LINC01089, TUT1, GPR183, HSD11B1, MIR4737, RHOG, FHL1, MIR1252, AMY2B, ASTN1, ANKEF1, LINC01235, RPSAP52, ACSF3, SESN1, GNAT2, BAHCC1, CYP1A2, ASB13, LINC01848, FBLN5, FOXJ3,
MIR658, LHX9, MIR5197, GMPPB, PLA2G6, LIN28A, RBMXL3, HLA-DOB, LOC283038, CTDSPL, H1-1

Regulator: NKX6-1 (NK6 homeobox 1)
